Digestion and absorption
Rattus norvegicus, Reactome, Enrichment Map gene sets

Identifier: 10184853
Note: members projected from human orthologs

Genes (20):
Alpi, Cel, Chia, Chit1, Clps, Guca2a, Guca2b, Gucy2c, Lct, Lipf, LOC120100609, Npc1l1, Pir, Pnlip, Pnliprp1, Pnliprp2, Si, Slc2a2, Slc2a5, Slc5a1
